# negative regulation of mitotic actomyosin contractile ring contraction

Organism: Schizosaccharomyces pombe
Source: Gene Ontology annotations
Aspect: biological process
Evidence codes: IMP mutant phenotype

Any process that stops, prevents or reduces the frequency, rate or extent of mitotic actomyosin contractile ring contraction.

Genes annotated directly (1):
- shk1 (PAK-like kinase Shk1): involved in, IMP PMID:19029336

Identifier: GO:1903472
Synonyms: down regulation of contractile ring contraction involved in cell cycle cytokinesis involved in mitotic cell cycle; down regulation of cytokinesis, actomyosin ring contraction involved in mitotic cell cycle; down regulation of mitotic actomyosin contractile ring contraction; down-regulation of contractile ring contraction involved in cell cycle cytokinesis involved in mitotic cell cycle; down-regulation of cytokinesis, actomyosin ring contraction involved in mitotic cell cycle; down-regulation of mitotic actomyosin contractile ring contraction
Parent terms: is a negative regulation of mitotic cytokinetic process; is a regulation of mitotic actomyosin contractile ring contraction
Regulates: negatively regulates mitotic actomyosin contractile ring contraction
